intestine smooth muscle contraction
Sus scrofa, Gene Ontology annotations

A process in which force is generated within smooth muscle tissue, resulting in a change in muscle geometry. This process occurs in the intestine. Force generation involves a chemo-mechanical energy conversion step that is carried out by the actin/myosin complex activity, which generates force through ATP hydrolysis. The intestine is the section of the alimentary canal from the stomach to the anal canal. It includes the large intestine and small intestine.

Identifier: GO:0014827
Parent terms: is a phasic smooth muscle contraction; is a gastro-intestinal system smooth muscle contraction
Child terms with annotated genes: small intestine smooth muscle contraction (1)
Aspect: biological process
Evidence codes: IEA electronic annotation

Genes annotated directly (1):
- HTR2B (5-hydroxytryptamine receptor 2B): involved in, IEA

Further genes annotated to more specific terms (1):
SCN11A
